PMC9538974-JCB 202111137 TableS3.xlsx-AD16 EX527 Up Genes GO BP-Unnamed 69
Homo sapiens, Enrichr library Rummagene signatures

Study: PMC9538974
Set type: gene sets mined from supplementary tables of open-access papers
Resource: https://rummagene.com/

Labelled up (19):
ABL2, CLASP1, DOCK2, FN1, GFRA1, GPNMB, HTT, IL17RA, INHBB, IRS1, MBD3, MINK1, NFASC, NR2F1, PKN1, PLXNA1, PLXND1, PPM1L, SHMT2
